Set: Human parainfluenza virus 4b V protein
Species: Homo sapiens
Database: Enrichr library Virus-Host PPI P-HIPSTer 2020
Set type: human proteins that interact, or are predicted to interact, with a virus or viral protein
Resource: http://phipster.org/

Genes (20):
- DDB1 (damage specific DNA binding protein 1)
- YWHAH (tyrosine 3-monooxygenase/tryptophan 5-monooxygenase activation protein eta)
- YWHAB (tyrosine 3-monooxygenase/tryptophan 5-monooxygenase activation protein beta)
- ITGA4 (integrin subunit alpha 4)
- CSNK2A1 (casein kinase 2 alpha 1)
- FN1 (fibronectin 1)
- ATM (ATM serine/threonine kinase)
- GRB2 (growth factor receptor bound protein 2)
- STAT1 (signal transducer and activator of transcription 1)
- YWHAZ (tyrosine 3-monooxygenase/tryptophan 5-monooxygenase activation protein zeta)
- HSP90AA1 (heat shock protein 90 alpha family class A member 1)
- CDK2 (cyclin dependent kinase 2)
- YWHAE (tyrosine 3-monooxygenase/tryptophan 5-monooxygenase activation protein epsilon)
- SFN (stratifin)
- YWHAG (tyrosine 3-monooxygenase/tryptophan 5-monooxygenase activation protein gamma)
- GSK3B (glycogen synthase kinase 3 beta)
- SRC (SRC proto-oncogene, non-receptor tyrosine kinase)
- BRCA1 (BRCA1 DNA repair associated)
- STAT3 (signal transducer and activator of transcription 3)
- YWHAQ (tyrosine 3-monooxygenase/tryptophan 5-monooxygenase activation protein theta)
